Organism: Mus musculus
Source: MSigDB 2026.2.Mm, GO biological process

Members (24):
Atp1a2, Atp2b1, Bcl2, Calca, Cartpt, Drd2, Epo, Got1, Gtf2i, Hrc, Il6st, Kcna5, Kcnk3, Lrp1, Mtnr1b, Nol3, Nos1, Npy1r, Oprm1, Ryr2, Slc8a1, Smad3, Smpd3, Tmbim6

Gene set: GOBP_NEGATIVE_REGULATION_OF_CYTOSOLIC_CALCIUM_ION_CONCENTRATION
negative regulation of cytosolic calcium ion concentration
Exact source: GO:0051481
